Organism: Rattus norvegicus
Source: Rat Genome Database disease ontology annotations
Evidence codes: IEP expression pattern; ISS sequence or structural similarity

Genes annotated directly (2):
- Alb (albumin): treatment, IEP PMID:25162205
- Txnip (thioredoxin interacting protein): ISS from MouseDO

Disease: Reye syndrome
A syndrome characterized by acute brain damage and liver function problems. It has been associated with aspirin consumption by children with viral illness, although it also occurs in the absence of aspirin use.
Identifier: DOID:14525
Synonyms: adult Reye's syndrome; Adult Reye Syndrome; Fatty Liver with Encephalopathy; Reye's Like Syndrome; Reye's syndrome; Reye Johnson Syndrome
Parent terms: is a syndrome; is a Metabolic Brain Diseases; is a steatotic liver disease
